inner labial morphology variant
Caenorhabditis elegans, WormBase phenotype annotations

Animals exhibit variations in the quantity, structure or organization of the components of the inner labial ring compared to control. In C. elegans, the ring is composed of six sensilla, which include associated neurons IL1 & IL2.

Identifier: WBPhenotype:0001532
Parent terms: is a labial sensillum morphology variant
Child terms with annotated genes: dauer inner labial sensillum variant (1)

Genes whose perturbation gives this phenotype (3):
- che-1 (C2H2-type domain-containing protein;Transcription factor che-1): (allele) WBPaper00000214
- che-6 (Cyclic nucleotide-binding domain-containing protein): (allele) WBPaper00000214
- dig-1 (Mesocentin): (RNAi) WBPaper00028434

Further genes annotated to more specific terms (1):
- unc-86 (Transcription factor unc-86)
